Organism: Mus musculus
Source: miEAA, GO Annotations indirect mature

microRNAs (77):
- mmu-let-7b-5p
- mmu-miR-1187
- mmu-miR-1195
- mmu-miR-1198-5p
- mmu-miR-1199-5p
- mmu-miR-122-5p
- mmu-miR-124-3p
- mmu-miR-129-5p
- mmu-miR-136-5p
- mmu-miR-142a-3p
- mmu-miR-17-5p
- mmu-miR-181a-5p
- mmu-miR-181b-5p
- mmu-miR-181c-5p
- mmu-miR-181d-5p
- mmu-miR-1839-5p
- mmu-miR-1894-5p
- mmu-miR-1905
- mmu-miR-1953
- mmu-miR-19b-3p
- mmu-miR-1a-3p
- mmu-miR-203-3p
- mmu-miR-206-3p
- mmu-miR-210-3p
- mmu-miR-223-3p
- mmu-miR-24-3p
- mmu-miR-297a-5p
- mmu-miR-297b-3p
- mmu-miR-301b-3p
- mmu-miR-3075-5p
- mmu-miR-3089-5p
- mmu-miR-30e-5p
- mmu-miR-3106-5p
- mmu-miR-324-3p
- mmu-miR-329-3p
- mmu-miR-33-5p
- mmu-miR-335-3p
- mmu-miR-340-5p
- mmu-miR-345-5p
- mmu-miR-346-5p
- mmu-miR-34a-5p
- mmu-miR-34b-5p
- mmu-miR-362-3p
- mmu-miR-362-5p
- mmu-miR-377-3p
- mmu-miR-384-3p
- mmu-miR-425-5p
- mmu-miR-466a-3p
- mmu-miR-466a-5p
- mmu-miR-466d-3p
- mmu-miR-466d-5p
- mmu-miR-466e-3p
- mmu-miR-466e-5p
- mmu-miR-466f-3p
- mmu-miR-466i-3p
- mmu-miR-466i-5p
- mmu-miR-466k
- mmu-miR-466l-5p
- mmu-miR-466n-3p
- mmu-miR-466p-5p
- mmu-miR-467f
- mmu-miR-467g
- mmu-miR-511-3p
- mmu-miR-541-5p
- mmu-miR-543-3p
- mmu-miR-546
- mmu-miR-669m-3p
- mmu-miR-690
- mmu-miR-6951-3p
- mmu-miR-709
- mmu-miR-7116-3p
- mmu-miR-743a-3p
- mmu-miR-743b-3p
- mmu-miR-758-3p
- mmu-miR-7650-3p
- mmu-miR-7b-5p
- mmu-miR-9-5p

microRNA set: positive regulation of T cell differentiation (GO:0045582)
